DLX5 (distal-less homeobox 5)
Homo sapiens, TFLink, small-scale evidence

Targets (4):
- IBSP (integrin binding sialoprotein): inferred by curator [TRRUST]; PMID 23485603, 29087512, 16000302
- IGFBP3 (insulin like growth factor binding protein 3): inferred by curator [TRRUST]; PMID 29087512, 17278996
- IRS2 (insulin receptor substrate 2): inferred by curator [TRRUST]; PMID 21045156, 29087512
- MYC (MYC proto-oncogene, bHLH transcription factor): inferred by curator [TRRUST]; PMID 29087512, 19497851
